# regulation of stem cell division

Organism: Homo sapiens
Source: Gene Ontology annotations
Aspect: biological process
Evidence codes: IBA biological aspect of ancestor; IDA direct assay; IEA electronic annotation; ISS sequence or structural similarity

Any process that modulates the frequency, rate or extent of stem cell division.

Genes annotated directly (5):
- EVI2B (ecotropic viral integration site 2B): involved in, ISS; IBA; IEA
- MLLT3 (MLLT3 super elongation complex subunit): involved in, IDA PMID:31776511
- SFRP2 (secreted frizzled related protein 2): involved in, ISS; IEA
- SMYD5 (SMYD family member 5): involved in, ISS; IEA
- YME1L1 (YME1 like 1 ATPase): involved in, ISS; IEA

Genes annotated directly: involved in, ISS (4):
NCOA3 PRDM15 CDK2AP2 ESRRB

Further genes annotated to more specific terms (2):
MIR145, LBH

Identifier: GO:2000035
Synonyms: regulation of stem cell renewal
Parent terms: is a regulation of cell division
Regulates: regulates stem cell division
Child terms with annotated genes: regulation of somatic stem cell division (2)
